T6 nucleus pulposus
Mus musculus, Alliance of Genome Resources curated wild-type expression

Identifier: EMAPA:19506
Parent terms: is a nucleus pulposus; part of T6 intervertebral disc
Aspect: anatomical structure

Genes expressed here (2):
- Cdh2 (cadherin 2): (TS23, RNA in situ) PMID:21267068
- Eif2b1 (eukaryotic translation initiation factor 2B, subunit alpha): (TS23, RNA in situ) PMID:21267068
